extramedullary hematopoiesis
Mus musculus (genes given as human orthologs), Harmonizome dataset MPO Gene-Phenotype Associations

The process of hematopoiesis occurring outside of the bone marrow (in the liver, thymus, and spleen) in the postnatal organisms. (Human Phenotype Ontology, HP_0001978)

Link: http://www.informatics.jax.org/searches/Phat.cgi?id=MP:0000240
Set type: phenotype
Association: gene-phenotype associations from phenotyping studies of knockout mice
Measurement: association by various assays depending on phenotype

Genes (100):
- ADA (adenosine deaminase)
- AHR (aryl hydrocarbon receptor)
- ANK1 (ankyrin 1)
- ARHGEF1 (Rho guanine nucleotide exchange factor 1)
- ARID4A (AT-rich interaction domain 4A)
- ASXL1 (ASXL transcriptional regulator 1)
- ATP4A (ATPase H+/K+ transporting subunit alpha)
- B4GALT1 (beta-1,4-galactosyltransferase 1)
- BCL2L1 (BCL2 like 1)
- BIN3 (bridging integrator 3)
- CBFA2T3 (CBFA2/RUNX1 partner transcriptional co-repressor 3)
- CBFB (core-binding factor subunit beta)
- CBL (Cbl proto-oncogene)
- CBS (cystathionine beta-synthase)
- CCNE1 (cyclin E1)
- CDKN2A (cyclin dependent kinase inhibitor 2A)
- CDKN2B (cyclin dependent kinase inhibitor 2B)
- CEBPA (CCAAT enhancer binding protein alpha)
- CEBPB (CCAAT enhancer binding protein beta)
- CEBPE (CCAAT enhancer binding protein epsilon)
- CHD2 (chromodomain helicase DNA binding protein 2)
- CREBBP (CREB binding lysine acetyltransferase)
- CSF1 (colony stimulating factor 1)
- CTSG (cathepsin G)
- CXCR2 (C-X-C motif chemokine receptor 2)
- DCK (deoxycytidine kinase)
- DIAPH1 (diaphanous related formin 1)
- DIAPH3 (diaphanous related formin 3)
- DKC1 (dyskerin pseudouridine synthase 1)
- EIF2AK1 (eukaryotic translation initiation factor 2 alpha kinase 1)
- EPB41 (erythrocyte membrane protein band 4.1)
- ERAP1 (endoplasmic reticulum aminopeptidase 1)
- ESRRA (estrogen related receptor alpha)
- FAM20C (FAM20C golgi associated secretory pathway kinase)
- FBXO4 (F-box protein 4)
- FLT3 (fms related receptor tyrosine kinase 3)
- FOXP3 (forkhead box P3)
- GATA1 (GATA binding protein 1)
- GIMAP1-GIMAP5 (GIMAP1-GIMAP5 readthrough)
- GIT2 (GIT ArfGAP 2)
- HMOX1 (heme oxygenase 1)
- IFNG (interferon gamma)
- IKZF1 (IKAROS family zinc finger 1)
- IL10RB (interleukin 10 receptor subunit beta)
- INCA1 (inhibitor of CDK, cyclin A1 interacting protein 1)
- ITGB3 (integrin subunit beta 3)
- ITPA (inosine triphosphatase)
- JAK2 (Janus kinase 2)
- KRT8 (keratin 8)
- LGMN (legumain)
- LYN (LYN proto-oncogene, Src family tyrosine kinase)
- MPIG6B (megakaryocyte and platelet inhibitory receptor G6b)
- MZF1 (myeloid zinc finger 1)
- NCKAP1L (NCK associated protein 1 like)
- NCOR2 (nuclear receptor corepressor 2)
- NDFIP1 (Nedd4 family interacting protein 1)
- NEU1 (neuraminidase 1)
- NFKB1 (nuclear factor kappa B subunit 1)
- NFKB2 (nuclear factor kappa B subunit 2)
- NFKBIA (NFKB inhibitor alpha)
- NOTCH1 (notch receptor 1)
- NPM1 (nucleophosmin 1)
- PGM3 (phosphoglucomutase 3)
- PHC1 (polyhomeotic homolog 1)
- PPT2 (palmitoyl-protein thioesterase 2)
- PRDX1 (peroxiredoxin 1)
- PRKAG1 (protein kinase AMP-activated non-catalytic subunit gamma 1)
- PSTPIP2 (proline-serine-threonine phosphatase interacting protein 2)
- PTCH2 (patched 2)
- PTPRC (protein tyrosine phosphatase receptor type C)
- RBL1 (RB transcriptional corepressor like 1)
- REL (REL proto-oncogene, NF-kB subunit)
- RELA (RELA proto-oncogene, NF-kB subunit)
- RELB (RELB proto-oncogene, NF-kB subunit)
- RIGI (RNA sensor RIG-I)
- RUNX2 (RUNX family transcription factor 2)
- SELL (selectin L)
- SH2B3 (SH2B adaptor protein 3)
- SHARPIN (SHANK associated RH domain interactor)
- SIPA1 (signal-induced proliferation-associated 1)
- SLC29A3 (solute carrier family 29 member 3)
- SMAD3 (SMAD family member 3)
- SOCS1 (suppressor of cytokine signaling 1)
- SOS1 (SOS Ras/Rac guanine nucleotide exchange factor 1)
- SPTA1 (spectrin alpha, erythrocytic 1)
- SPTB (spectrin beta, erythrocytic)
- STEAP3 (STEAP3 metalloreductase)
- TAL1 (TAL bHLH transcription factor 1, erythroid differentiation factor)
- TCIRG1 (T cell immune regulator 1, ATPase H+ transporting V0 subunit a3)
- TET2 (tet methylcytosine dioxygenase 2)
- TMPRSS6 (transmembrane serine protease 6)
- TNFRSF11A (TNF receptor superfamily member 11a)
- TNFSF11 (TNF superfamily member 11)
- TP53 (tumor protein p53)
- TPP2 (tripeptidyl peptidase 2)
- TSPAN33 (tetraspanin 33)
- TTC7A (tetratricopeptide repeat domain 7A)
- ZFP36 (ZFP36 zinc finger CCCH-type)
- ZFP36L2 (ZFP36 like 2 zinc finger CCCH-type)
- ZFPM1 (zinc finger protein, FOG family member 1)
